hepaticobiliary system development
Bos taurus, Gene Ontology annotations

The progression of the hepaticobiliary system over time, from its formation to the mature structure. The hepaticobiliary system is responsible for metabolic and catabolic processing of small molecules absorbed from the blood or gut, hormones and serum proteins, detoxification, storage of glycogen, triglycerides, metals and lipid soluble vitamins and excretion of bile. Included are the synthesis of albumin, blood coagulation factors, complement, and specific binding proteins.

Identifier: GO:0061008
Synonyms: hepatobiliary system development
Parent terms: is a system development; is a animal gross anatomical part developmental process
Child terms with annotated genes: liver development (26); gallbladder development (1)
Aspect: biological process
Evidence codes: IEA electronic annotation

Genes annotated directly (1):
- JAG1 (jagged canonical Notch ligand 1): involved in, IEA

Further genes annotated to more specific terms (27):
E2F8, PKD2, COBL, CCDC40, PROX1, RELA, ATF2, LSR, E2F7, IL6, DNAAF1, PCK1, PRKCSH, CEBPA, NIPBL, PCK2, CEBPB, PROX2, HNF1A, WNT4, HNF1B, CDK5RAP3, MET, CITED2, NPHP3,
GFER, XBP1
